microRNA set: ZDHHC14
Species: Homo sapiens
Database: miEAA, NPInter mature

microRNAs (23):
- hsa-miR-4319
- hsa-miR-670-3p
- hsa-miR-466
- hsa-miR-640
- hsa-miR-125b-1-3p
- hsa-miR-4259
- hsa-miR-3153
- hsa-miR-15a-3p
- hsa-miR-185-3p
- hsa-miR-592
- hsa-miR-1293
- hsa-miR-597-5p
- hsa-miR-125a-3p
- hsa-miR-219a-1-3p
- hsa-miR-599
- hsa-miR-331-3p
- hsa-miR-223-3p
- hsa-miR-571
- hsa-miR-574-3p
- hsa-miR-1256
- hsa-miR-132-3p
- hsa-miR-644a
- hsa-miR-651-5p
